# chondrocyte hypertrophy

Organism: Mus musculus
Source: Gene Ontology annotations
Aspect: biological process
Evidence codes: IMP mutant phenotype

The growth of a chondrocyte, where growth contributes to the progression of the chondrocyte over time.

Genes annotated directly (4):
- Gusb (glucuronidase, beta): acts upstream of or within, IMP (occurs in tibia) PMID:29747998; IMP PMID:31974587
- Ext1 (exostosin glycosyltransferase 1): acts upstream of or within, IMP (part of endochondral ossification; part of bone trabecula morphogenesis) PMID:23958822
- Mex3c (mex3 RNA binding family member C): acts upstream of or within, IMP PMID:22357625
- Sox9 (SRY (sex determining region Y)-box 9): involved in, IMP PMID:21367821

Further genes annotated to more specific terms (4):
- Cst5 (cystatin D)
- Ctdspl2 (CTD small phosphatase like 2)
- Rarg (retinoic acid receptor, gamma)
- Tgfbr2 (transforming growth factor, beta receptor II)

Identifier: GO:0003415
Parent terms: is a developmental cell growth; part of chondrocyte development
Child terms with annotated genes: growth plate cartilage chondrocyte growth (6)
